adenylate cyclase binding
Homo sapiens, Harmonizome dataset GO Molecular Function Annotations 2025

Interacting selectively and non-covalently with the enzyme adenylate cyclase. (Gene Ontology, GO_0008179)

Link: http://amigo.geneontology.org/amigo/term/GO:0008179
Set type: molecular function
Association: gene-molecular function associations from curated gene annotations
Measurement: association by literature curation

Genes (9):
AKAP5 ADCY5 AKAP6 CALM3 CAP1 AKAP12 ADCY2 TMPRSS4 CALM2
